microRNA set: DHFR
Species: Homo sapiens
Database: miEAA, miRTarBase mature

microRNAs (8):
hsa-miR-15b-5p, hsa-miR-192-5p, hsa-miR-24-3p, hsa-miR-25-3p, hsa-miR-503-5p, hsa-miR-93-3p, hsa-miR-935, hsa-miR-99b-5p
